Organism: Homo sapiens
Source: Harmonizome dataset GO Biological Process Annotations 2023
Set type: biological process
Association: gene-biological process associations from curated gene annotations
Measurement: association by literature curation

Genes (8):
ATP8B1, CDHR2, CDHR5, FSCN1, PLD1, PODXL, TWF2, USH1C

Set: regulation of microvillus organization
Any process that modulates the frequency, rate or extent of a process involved in the formation, arrangement of constituent parts, or disassembly of a microvillus. (Gene Ontology, GO_0032530)
Link: http://amigo.geneontology.org/amigo/term/GO_0032530
